GO term: glucosylceramidase activity
Species: Mus musculus
Database: Gene Ontology annotations
Description: Catalysis of the reaction: D-glucosyl-N-acylsphingosine + H2O = D-glucose + N-acylsphingosine.
Identifier: GO:0004348
Parent terms: is a glycosylceramidase activity
Aspect: molecular function
Evidence codes: IBA biological aspect of ancestor; IDA direct assay; IEA electronic annotation; IMP mutant phenotype; ISO sequence orthology

Genes annotated directly (3):
- Gba1 (glucosylceramidase beta 1): enables, IMP (occurs in cerebral cortex neuron) PMID:21700325; IDA PMID:22659419; IMP PMID:22659419; IMP (occurs in midbrain) PMID:23707074; 4 more
- Gba2 (glucosidase beta 2): enables, IDA PMID:17080196; IDA PMID:22659419; IMP PMID:22659419; IDA PMID:23250757; 2 more
- Lct (lactase): enables, ISO
